PACRITINIB
Homo sapiens, Probes & Drugs

Targets (51):
- AAK1 (AP2 associated kinase 1): biochemical pActivity 7.38
- ACVR1 (activin A receptor type 1): biochemical pActivity 7.66
- ADCK1 (aarF domain containing kinase 1): biochemical pActivity 7.48
- AURKB (aurora kinase B): biochemical pActivity 6.19
- BMP2K (BMP2 inducible kinase): biochemical pActivity 7.41
- CAMKK2 (calcium/calmodulin dependent protein kinase kinase 2): biochemical pActivity 5.11
- CCNA1 (cyclin A1): biochemical pActivity 5.41
- CCNA2 (cyclin A2): biochemical pActivity 5.41
- CDK16 (cyclin dependent kinase 16): biochemical pActivity 5.51
- CDK2 (cyclin dependent kinase 2): biochemical pActivity 5.41
- CDK9 (cyclin dependent kinase 9): biochemical pActivity 6.0
- CILK1 (ciliogenesis associated kinase 1): biochemical pActivity 6.57
- CLK1 (CDC like kinase 1): biochemical pActivity 6.86
- CSF1R (colony stimulating factor 1 receptor): biochemical pActivity 7.4
- CSNK2A2 (casein kinase 2 alpha 2): biochemical pActivity 6.41
- CYP2D6 (cytochrome P450 family 2 subfamily D member 6 (gene/pseudogene)): biochemical pActivity 5.3
- DDR1 (discoidin domain receptor tyrosine kinase 1): biochemical pActivity 4.15
- FECH (ferrochelatase): biochemical pActivity 4.17
- FER (FER tyrosine kinase): biochemical pActivity 5.44
- FLT3 (fms related receptor tyrosine kinase 3): inhibitor; biochemical pActivity 7.66; cellular pActivity 7.51
- GAK (cyclin G associated kinase): biochemical pActivity 6.17
- GSK3A (glycogen synthase kinase 3 alpha): biochemical pActivity 5.29
- IKBKE (inhibitor of nuclear factor kappa B kinase subunit epsilon): biochemical pActivity 6.15
- IRAK1 (interleukin 1 receptor associated kinase 1): biochemical pActivity 7.0
- IRAK3 (interleukin 1 receptor associated kinase 3): biochemical pActivity 7.46
- JAK1 (Janus kinase 1): inhibitor; biochemical pActivity 5.89; cellular pActivity 5.89
- JAK2 (Janus kinase 2): inhibitor; biochemical pActivity 7.64; cellular pActivity 7.08; drug target
- JAK3 (Janus kinase 3): inhibitor, modulator; biochemical pActivity 6.28
- LCK (LCK proto-oncogene, Src family tyrosine kinase): biochemical pActivity 5.18
- LIMK2 (LIM domain kinase 2): biochemical pActivity 4.28
- MAP3K20 (mitogen-activated protein kinase kinase kinase 20): biochemical pActivity 5.53
- MAP4K1 (mitogen-activated protein kinase kinase kinase kinase 1): biochemical pActivity 6.8
- MAP4K2 (mitogen-activated protein kinase kinase kinase kinase 2): biochemical pActivity 5.43
- MAP4K4 (mitogen-activated protein kinase kinase kinase kinase 4): biochemical pActivity 6.53
- MAPK8 (mitogen-activated protein kinase 8): biochemical pActivity 5.71
- NEK9 (NIMA related kinase 9): biochemical pActivity 5.75
- NQO2 (N-ribosyldihydronicotinamide:quinone dehydrogenase 2): biochemical pActivity 8.4
- PDGFRB (platelet derived growth factor receptor beta): biochemical pActivity 5.57
- PRKCA (protein kinase C alpha): biochemical pActivity 6.03
- PRKCB (protein kinase C beta): biochemical pActivity 5.14
- PRKG1 (protein kinase cGMP-dependent 1): biochemical pActivity 5.82
- STK10 (serine/threonine kinase 10): biochemical pActivity 5.54
- STK11 (serine/threonine kinase 11): biochemical pActivity 8.52
- STK16 (serine/threonine kinase 16): biochemical pActivity 5.73
- TAOK1 (TAO kinase 1): biochemical pActivity 5.66
- TAOK2 (TAO kinase 2): biochemical pActivity 5.47
- TBK1 (TANK binding kinase 1): biochemical pActivity 4.3
- TNIK (TRAF2 and NCK interacting kinase): biochemical pActivity 7.05
- TNK1 (tyrosine kinase non receptor 1): biochemical pActivity 6.05
- TNK2 (tyrosine kinase non receptor 2): biochemical pActivity 5.03
- TYK2 (tyrosine kinase 2): biochemical pActivity 7.3
